# Cancer Cell Lung Human

Organism: Homo sapiens
Source: Enrichr library CellMarker 2024
Set type: marker genes of a cell type
Resource: http://bio-bigdata.hrbmu.edu.cn/CellMarker/

Genes (33):
- AMD1 (adenosylmethionine decarboxylase 1)
- ANGPTL3 (angiopoietin like 3)
- BRAF (B-Raf proto-oncogene, serine/threonine kinase)
- CEACAM5 (CEA cell adhesion molecule 5)
- EGFR (epidermal growth factor receptor)
- EPCAM (epithelial cell adhesion molecule)
- ERBB4 (erb-b2 receptor tyrosine kinase 4)
- EREG (epiregulin)
- GATA3 (GATA binding protein 3)
- INSM1 (INSM transcriptional repressor 1)
- KRT19 (keratin 19)
- KRT5 (keratin 5)
- MKI67 (marker of proliferation Ki-67)
- MSRA (methionine sulfoxide reductase A)
- MUC1 (mucin 1, cell surface associated)
- MUC16 (mucin 16, cell surface associated)
- NAPSA (napsin A aspartic peptidase)
- NGFR (nerve growth factor receptor)
- NKX2-1 (NK2 homeobox 1)
- PLIN2 (perilipin 2)
- PTK7 (protein tyrosine kinase 7 (inactive))
- RET (ret proto-oncogene)
- RNMT (RNA guanine-7 methyltransferase)
- ROBO1 (roundabout guidance receptor 1)
- ROS1 (ROS proto-oncogene 1, receptor tyrosine kinase)
- RUNX3 (RUNX family transcription factor 3)
- SLIT1 (slit guidance ligand 1)
- SMARCA4 (SWI/SNF related BAF chromatin remodeling complex subunit ATPase 4)
- SULT2A1 (sulfotransferase family 2A member 1)
- TERT (telomerase reverse transcriptase)
- TP63 (tumor protein p63)
- UGT1A9 (UDP glucuronosyltransferase family 1 member A9)
- ZAR1 (zygote arrest 1)
